GAS2 (Homo sapiens): relations recorded in MSigDB transcription factor motif sets

GAS2 has its expression controlled by GFI1; HNF1A; PAX2; POU3F2; RORA; VSX1.